B3GNT3
Homo sapiens, Enrichr library BioPlex 2017

Set type: proteins that physically interact with the named protein or belong to its complex
Resource: http://bioplex.hms.harvard.edu/

Genes (10):
- AMIGO1 (adhesion molecule with Ig like domain 1)
- C6orf120 (chromosome 6 open reading frame 120)
- CANX (calnexin)
- CD19 (CD19 molecule)
- GALNT12 (polypeptide N-acetylgalactosaminyltransferase 12)
- HS6ST1 (heparan sulfate 6-O-sulfotransferase 1)
- MBOAT7 (membrane bound acylglycerophosphatidylinositol O-acyltransferase MBOAT7)
- PGRMC1 (progesterone receptor membrane component 1)
- SLC30A5 (solute carrier family 30 member 5)
- SLC30A6 (solute carrier family 30 member 6)
